GO term: catalase activity
Species: Schizosaccharomyces pombe
Database: Gene Ontology annotations
Description: Catalysis of the reaction: 2 H2O2 = O2 + 2 H2O.
Identifier: GO:0004096
Synonyms: catalase reaction
Parent terms: is a peroxidase activity
Aspect: molecular function
Evidence codes: IBA biological aspect of ancestor; IEA electronic annotation; IMP mutant phenotype

Genes annotated directly (1):
- ctt1 (catalase A): enables, IMP PMID:10380645; IEA; IBA
